GO term: regulation of mitochondrial membrane permeability involved in programmed necrotic cell death
Species: Homo sapiens
Database: Gene Ontology annotations
Description: Any regulation of mitochondrial membrane permeability that is involved in programmed necrotic cell death.
Identifier: GO:1902445
Synonyms: regulation of transport across mitochondrial membrane involved in programmed necrotic cell death
Parent terms: is a regulation of mitochondrial membrane permeability; part of programmed necrotic cell death
Aspect: biological process
Evidence codes: IBA biological aspect of ancestor; IEA electronic annotation; IMP mutant phenotype

Genes annotated directly (2):
- ALKBH7 (alkB homolog 7, RNA demethylase): involved in, IMP PMID:23666923
- PPIF (peptidylprolyl isomerase F): involved in, IMP PMID:22726440; IBA; IEA
